Transcription factor: NAC042 (AT2G43000)
Species: Arabidopsis thaliana
Database: AGRIS AtRegNet

Confirmed direct targets, activated (2):
- GAI (GRAS family transcription factor family protein)
- RGL1 (RGA-like 1)

Confirmed direct targets, repressed (3):
- GA3OX1 (gibberellin 3-oxidase 1)
- PIL5 (phytochrome interacting factor 3-like 5)
- DWF4 (Cytochrome P450 superfamily protein)
